# Ichthyosis acquired

Organism: Homo sapiens
Source: Enrichr library Rare Diseases AutoRIF Gene Lists
Set type: genes associated with a disease
Resource: https://amp.pharm.mssm.edu/geneshot/

Genes (55):
GPI NLRC5 TJP2 HSPB1 MCM4 GAN MKI67 ATP8B1 HP STAR ATP2C1 REN HBA1 CA2 ABCB4 KRT5 NNT POR MRAP FLG EHD1 EPHX1 BAAT STS LPA
PIP TRH SNAP29 G6PD ABCB11 KLK7 SPINK5 JAG1 SGPL1 EGF SAMD9 LEPR IFIH1 CD4 LAT MC2R CLDN1 FES MARS1 CYP11A1 NODAL VPS33B CDKN1C ARC PALM
ATP2A2 MBD3 VIT BCR ITCH
